Set: scavenger receptor activity
Species: Homo sapiens
Database: Harmonizome dataset GO Molecular Function Annotations 2015
Description: Combining with any modified low-density lipoprotein (LDL) or other polyanionic ligand and delivering the ligand into the cell via endocytosis. Ligands include acetylated and oxidized LDL, Gram-positive and Gram-negative bacteria, apoptotic cells, beta-amyloid fibrils, and advanced glycation end products (AGEs). (Gene Ontology, GO_0005044)
Link: http://amigo.geneontology.org/amigo/term/GO:0005044
Set type: molecular function

Genes (45):
- MSR1 (macrophage scavenger receptor 1)
- TMPRSS4 (transmembrane serine protease 4)
- TMPRSS2 (transmembrane serine protease 2)
- PRSS12 (serine protease 12)
- STAB1 (stabilin 1)
- SCARF1 (scavenger receptor class F member 1)
- SUSD2 (sushi domain containing 2)
- PGBD1 (piggyBac transposable element derived 1)
- ENPP1 (ectonucleotide pyrophosphatase/phosphodiesterase 1)
- SCARF2 (scavenger receptor class F member 2)
- ACKR3 (atypical chemokine receptor 3)
- TMPRSS5 (transmembrane serine protease 5)
- CD163 (CD163 molecule)
- CD6 (CD6 molecule)
- LGALS3BP (galectin 3 binding protein)
- CD163L1 (CD163 molecule like 1)
- STAB2 (stabilin 2)
- HHIPL1 (HHIP like 1)
- TMPRSS13 (transmembrane serine protease 13)
- VTN (vitronectin)
- TINAG (tubulointerstitial nephritis antigen)
- CXCL16 (C-X-C motif chemokine ligand 16)
- LOXL3 (lysyl oxidase like 3)
- CFI (complement factor I)
- ENPP2 (ectonucleotide pyrophosphatase/phosphodiesterase 2)
- CD5 (CD5 molecule)
- SSC4D (scavenger receptor cysteine rich family member with 4 domains)
- LOXL2 (lysyl oxidase like 2)
- ACKR2 (atypical chemokine receptor 2)
- CD5L (CD5 molecule like)
- PRG4 (proteoglycan 4)
- SSC5D (scavenger receptor cysteine rich family member with 5 domains)
- MARCO (macrophage receptor with collagenous structure)
- TMPRSS15 (transmembrane serine protease 15)
- LOXL4 (lysyl oxidase like 4)
- COLEC12 (collectin subfamily member 12)
- TMPRSS3 (transmembrane serine protease 3)
- TINAGL1 (tubulointerstitial nephritis antigen like 1)
- SBSPON (somatomedin B and thrombospondin type 1 domain containing)
- ACKR4 (atypical chemokine receptor 4)
- ENPP3 (ectonucleotide pyrophosphatase/phosphodiesterase 3)
- ENDOU (endonuclease, poly(U) specific)
- DMBT1 (deleted in malignant brain tumors 1)
- SCARA3 (scavenger receptor class A member 3)
- SCARA5 (scavenger receptor class A member 5)
